# NEUROG1 (neurogenin 1)

Organism: Homo sapiens
Source: ChEA3 tissue library, brain
Content: genes co-expressed with the factor in samples of this tissue

Co-expressed genes (300):
GPR142, BHLHE23, MAFA, DEFB115, CSPG4P3Y, SPON2, NTRK1, XKR7, AC116050.1, CHRNA1, CHST8, UTS2R, MICAL1, PCBP4, NHLH1, DLL3, NEUROD4, AFAP1, IGFBPL1, DISP3, PPP1R17, MDGA1, PKDCC, PTX4, SLC44A3,
GPRIN3, VWFP1, AC023274.6, ABCA5, FSCN1, DBN1, ROBO1, SSTR5, SHOX2, RP11-304C16.2, GMIP, CH17-164J11.1, GAA, OR6C73P, RBM46, EBF3, PRSS12, PTPRU, RP11-304C16.3, DRD2, RYR1, CILP2, NHLH2, RP11-403B2.3, TUBB3,
CACNA1H, SHD, DKKL1P1, CSPG4P4Y, PLD3, GFRA1, INSM1, MFNG, GRM2, DCHS2, CDH24, MYO18A, GCK, DNM1P24, DNM1P48, BTBD17, RP5-1050K3.3, EBF1, ISL2, MKRN6P, HES6, EPPK1, MEGF6, PTPRS, POU4F3,
DPYSL4, ACLY, FLNC, TBC1D16, SUPT20HL2, HTR3A, BHMT, MMP23B, CASP3, PTP4A3, TLX2, AL034550.1, CLEC4G, KIF19, TPTE2P4, ONECUT2, TRAK1, RP11-1070B7.2, CHRNA3, SSTR2, LIMD2, IFFO2, PCDHB5, TP53I11, RALGDS,
FIGNL2, PMEL, CRYBG3, ASB2, HRC, KREMEN2, RAB26, SLC36A1, ANKRD62P1, TMEM132A, EFNA2, GPR153, CELSR3, P2RX1, ACAP3, SPSB1, CORO7, RP11-557B9.1, DOCK6, HS3ST6, WFIKKN1, CCDC187, MYCL, ZFTA, SNN,
OR8K1, NECAB3, CHD4, TP73, THSD7B, AC091180.1, TMEM120B, TLE1, PRKCI, CRMP1, PLCH2, TTLL10, TMEFF1, LOC440461, ARID3B, P2RX3, SUSD2, MYT1, TNFRSF19, STBD1, INA, TRAF4, RP11-799D4.1, SPATA31E1, OPN1LW,
PCDHB8, GPC2, C14orf132, REM2, RP11-529A4.12, THSD7A, ANK2, LEFTY2, EYA2, SCN4A, VAV2, REM1, MIB1, RTN4RL1, BCAR1, ZBTB46, WIPI1, ASIC1, NGFR, A4GALT, SLC2A6, SIM1, RASD1, TCP10L, LSS,
RPS6KL1, DAPK1, CBLB, TTLL6, ACER2, RP4-668E10.2, FNDC5, JUP, MTRNR2L8, AC006328.1, AC012005.2, RCOR2, JAG1, CH17-333M13.1, SEMA6B, GSE1, DMRTA1, PRDX1, NKAIN1, NPR2, OR4K12P, UNC45B, LIN28B, LAMA5, LDB3,
TLX3, EPHA5, ZNF516, CHST2, ADAM11, HMGN3P1, TRIM62, PLPPR3, EEPD1, CNST, PLXNA3, HDAC5, TMEM132E, SIT1, SDK1, RP4-666O22.3, FGF4, RP11-259G18.3, TAS1R3, SHISA5, BCL7A, PRPH, RP11-478C6.1, PCDHB15, SMARCA4,
HOMER3, INSRR, INSM2, TACC2, MTMR6, ST3GAL2, P2RX2, PIWIL2, DUX4L20, DUX4L22, DUX4L23, DUX4L24, HELZ2, KALRN, RP11-432M8.17, LOXL1, RP11-480G7.3, SLC25A10, GALNT18, TAGLN3, PLXNA1, ATP2A3, GADD45G, CCDC183, MSC,
MAB21L1, SPSB4, DLL4, MAPK8, SHC2, CD24, CCER2, EIF2AK3, SHF, TMEM169, RP11-451H23.1, CCL1, RP1-138A5.2, HNRNPDP2, CCNJL, CARMIL3, RP11-366M4.14, PHC2, PCDHB17P, CDKN1C, ANK1, RP11-546B8.6, CTNNA1, EVX1, UBTFL7,
KDM1A, CECR2, ABCA7, NR2F6, KCNT2, ELAVL2, IGDCC3, CHD7, CERK, CHAT, SCARB2, SEMA6A, GABRB3, GBA3, DHCR24, KLC1, CCDC50, SLC25A29, PCDHB2, H4C14, TRIM43, SUN1, SDHCP1, NUCLEOLINP1, EPB41
